PHENETHYLISOTHIOCYANATE
Homo sapiens, DGIdb

Targets (8):
- TP53 (tumor protein p53): DTC
- FKBP1A (FKBP prolyl isomerase 1A): DTC
- TRPA1 (transient receptor potential cation channel subfamily A member 1): DTC
- MAPK1 (mitogen-activated protein kinase 1): DTC
- MTOR (mechanistic target of rapamycin kinase): DTC
- TRPV1 (transient receptor potential cation channel subfamily V member 1): DTC
- MAPK3 (mitogen-activated protein kinase 3): DTC
- CYP2E1 (cytochrome P450 family 2 subfamily E member 1): DTC
